Organism: Homo sapiens
Source: Harmonizome dataset GO Biological Process Annotations 2025
Set type: biological process
Association: gene-biological process associations from curated gene annotations
Measurement: association by literature curation

Genes (13):
SFXN1, SLC1A4, SLC36A1, SLC36A2, SLC36A3, SLC36A4, SLC38A2, SLC38A3, SLC6A14, SLC6A17, SLC6A6, SLC7A10, SLC7A5

Gene set: alanine transport
The directed movement of alanine, 2-aminopropanoic acid, into, out of or within a cell, or between cells, by means of some agent such as a transporter or pore. (Gene Ontology, GO_0032328)
Link: http://amigo.geneontology.org/amigo/term/GO:0032328
